CGGCCUG
Homo sapiens, miEAA, miRBase Seed family mature

microRNAs (2):
- hsa-miR-7107-5p
- hsa-miR-1234-3p
